Organism: Caenorhabditis elegans
Source: WormEnrichr library Phenotype GeneRIF Predicted zscore
Set type: genes predicted for the term from their co-expression with genes already linked to it

Genes (200):
cbp-1, rha-1, smc-3, bmk-1, chdp-1, jhdm-1, spt-16, C39B5.2, lin-54, F44F1.6, pola-1, sdc-1, mes-4, snfc-5, coh-1, icp-1, EEED8.15, pcmd-1, cdh-4, jmjd-2, aspm-1, asd-1, F54D5.5, cnt-2, gpr-2,
isw-1, sex-1, plk-1, cam-1, npp-3, brc-1, teg-4, rbr-2, ulp-2, ced-4, rsp-2, ccep-97, adr-1, skp-1, C01G6.3, mcd-1, smc-4, hsr-9, hcp-2, ubc-3, set-1, F16B12.6, ced-9, dsh-2, chd-3,
gfi-3, emb-5, swsn-7, ndc-80, swsn-9, spdl-1, kle-2, lin-35, ung-1, pcn-1, top-2, mrg-1, unc-37, T19H12.2, ergo-1, scc-3, cdl-1, his-72, ubr-5, rig-4, mep-1, citk-2, sftb-1, swsn-1, bath-9,
hrpr-1, hcp-6, gfl-1, hel-1, baz-2, C08H9.16, T05H10.4, efn-4, cyk-4, pri-1, dpy-26, apr-1, swsn-4, Y82E9BR.17, citk-1, unc-40, bra-1, set-16, F33E2.5, snrp-200, C02B10.4, lin-65, his-24, mis-12, cav-1,
phf-10, sys-1, div-1, pig-1, pqn-59, bet-2, spt-5, mcm-4, wdr-5.1, tba-1, swsn-2.2, cdk-4, pqn-65, T23C6.4, cec-5, rsp-6, tbb-1, let-418, fzy-1, sur-2, hcf-1, pabp-2, mcm-7, npp-10, C07D10.5,
mcm-3, hcp-1, dpy-28, W04A8.1, cdc-25.2, wapl-1, npp-8, hrpa-1, bub-3, capg-1, set-2, F12F6.1, E02D9.1, die-1, efl-1, C35E7.5, sas-4, lsd-1, attf-2, cdc-5L, set-10, cdk-1, inx-3, lex-1, inx-2,
mel-28, tres-1, F33H2.3, hlh-2, alg-2, F59E12.1, arrd-1, aly-3, xpo-1, tam-1, pqe-1, cya-1, atm-1, scc-1, nrd-1, npp-21, pbrm-1, mig-14, gei-4, nono-1, prp-8, epg-2, ccr-4, fbxc-51, hrpf-2,
cdt-1, smrd-1, T24B8.3, cfim-2, nrde-3, T26C12.3, zen-4, panl-3, ani-1, Y77E11A.7, swan-1, lin-13, chd-7, orc-4, cec-4, cyb-1, swsn-6, rif-1.1, him-1, unc-71, ZK1053.4, pole-1, C05D9.7, cht-1, cec-8

Gene list: cell component morphology variant
